# aneurysm, intracranial berry, 12

Organism: Homo sapiens
Source: GenCC gene-disease validity submissions

Genes (1):
- THSD1 (thrombospondin type 1 domain containing 1): limited (autosomal dominant, Ambry Genetics); strong (autosomal dominant, Labcorp Genetics (formerly Invitae)) PMID:27895300; limited (autosomal dominant, PanelApp Australia) PMID:27895300 PMID:33569873

Identifier: MONDO:0032891
